# WAY-327527

Organism: Homo sapiens
Source: Probes & Drugs

Targets (17):
- ALDH1A1 (aldehyde dehydrogenase 1 family member A1): biochemical pActivity 4.4
- ALOX15 (arachidonate 15-lipoxygenase): biochemical pActivity 4.6
- CASP1 (caspase 1): biochemical pActivity 4.8
- CASP7 (caspase 7): biochemical pActivity 4.8
- GAA (alpha glucosidase): biochemical pActivity 4.8
- GFER (growth factor, augmenter of liver regeneration): biochemical pActivity 5.81
- HSD17B10 (hydroxysteroid 17-beta dehydrogenase 10): biochemical pActivity 4.6
- HTT (huntingtin): biochemical pActivity 4.7
- KDM4E (lysine demethylase 4E): biochemical pActivity 4.6
- KMT2A (lysine methyltransferase 2A): biochemical pActivity 4.72
- LMNA (lamin A/C): biochemical pActivity 4.45
- MAPK1 (mitogen-activated protein kinase 1): biochemical pActivity 4.5
- MAPT (microtubule associated protein tau): biochemical pActivity 4.9
- MEN1 (menin 1): biochemical pActivity 4.72
- RORC (RAR related orphan receptor C): biochemical pActivity 4.55
- SMN1 (survival of motor neuron 1, telomeric): biochemical pActivity 7.4
- TSHR (thyroid stimulating hormone receptor): biochemical pActivity 5.6
